Set: regulation of cilium movement
Species: Homo sapiens
Database: Harmonizome dataset GO Biological Process Annotations 2015
Description: Any process that modulates the rate, frequency, or extent of cilium movement, the directed, self-propelled movement of a cilium. (Gene Ontology, GO_0003352)
Link: http://amigo.geneontology.org/amigo/term/GO:0003352
Set type: biological process

Genes (9):
CATSPER1, MKKS, CCSAP, DNAAF1, TTLL6, CFAP20, BBS2, BBS4, CCDC40
